Organism: Homo sapiens
Source: miEAA, MNDR precursor

microRNAs (550):
hsa-mir-133a-1, hsa-mir-92b, hsa-mir-532, hsa-mir-1302-1, hsa-mir-376a-2, hsa-mir-1469, hsa-mir-625, hsa-mir-26a-2, hsa-mir-376a-1, hsa-mir-3130-1, hsa-mir-3179-2, hsa-mir-718, hsa-mir-187, hsa-mir-1180, hsa-mir-19a, hsa-mir-487b, hsa-mir-34a, hsa-mir-371a, hsa-mir-518a-2, hsa-mir-218-1, hsa-mir-376b, hsa-mir-526b, hsa-mir-103b-1, hsa-mir-641, hsa-mir-25,
hsa-mir-518e, hsa-mir-378i, hsa-mir-143, hsa-mir-615, hsa-mir-135b, hsa-mir-499a, hsa-mir-130a, hsa-mir-1471, hsa-mir-96, hsa-mir-3130-2, hsa-mir-222, hsa-mir-484, hsa-mir-296, hsa-mir-196a-1, hsa-let-7i, hsa-mir-589, hsa-mir-22, hsa-mir-338, hsa-mir-765, hsa-mir-147a, hsa-mir-485, hsa-mir-3179-3, hsa-mir-451a, hsa-mir-544a, hsa-mir-3179-1,
hsa-mir-124-2, hsa-mir-514a-3, hsa-mir-550a-1, hsa-mir-599, hsa-mir-138-1, hsa-mir-15a, hsa-mir-513a-1, hsa-mir-627, hsa-mir-1323, hsa-mir-183, hsa-mir-524, hsa-mir-299, hsa-mir-632, hsa-mir-648, hsa-mir-635, hsa-mir-1202, hsa-mir-199a-2, hsa-mir-519a-1, hsa-mir-330, hsa-mir-526a-1, hsa-mir-1273c, hsa-mir-29b-2, hsa-mir-449b, hsa-mir-942, hsa-mir-512-2,
hsa-mir-3940, hsa-mir-655, hsa-mir-1233-1, hsa-mir-944, hsa-mir-423, hsa-mir-323a, hsa-mir-450a-2, hsa-mir-210, hsa-mir-200b, hsa-mir-377, hsa-mir-329-2, hsa-mir-767, hsa-let-7a-1, hsa-mir-760, hsa-mir-611, hsa-mir-490, hsa-mir-570, hsa-mir-181b-2, hsa-mir-320d-2, hsa-mir-1287, hsa-mir-99b, hsa-mir-224, hsa-mir-1302-3, hsa-mir-662, hsa-mir-421,
hsa-mir-23a, hsa-mir-583, hsa-mir-182, hsa-mir-30b, hsa-mir-196a-2, hsa-mir-582, hsa-mir-378a, hsa-mir-584, hsa-mir-591, hsa-mir-545, hsa-mir-340, hsa-mir-1301, hsa-mir-30d, hsa-mir-608, hsa-mir-450b, hsa-mir-502, hsa-mir-1-2, hsa-mir-1303, hsa-mir-133a-2, hsa-mir-519d, hsa-mir-302d, hsa-mir-16-1, hsa-mir-622, hsa-mir-152, hsa-mir-1909,
hsa-mir-590, hsa-mir-432, hsa-mir-518a-1, hsa-mir-1286, hsa-mir-510, hsa-mir-297, hsa-mir-671, hsa-mir-33b, hsa-mir-132, hsa-mir-548d-2, hsa-mir-616, hsa-mir-30c-1, hsa-mir-494, hsa-mir-1305, hsa-mir-107, hsa-mir-383, hsa-mir-520b, hsa-mir-619, hsa-mir-128-1, hsa-mir-550b-1, hsa-mir-9-1, hsa-mir-26b, hsa-mir-935, hsa-mir-374b, hsa-mir-1184-1,
hsa-mir-2110, hsa-mir-516b-1, hsa-mir-181b-1, hsa-mir-1322, hsa-mir-142, hsa-mir-215, hsa-mir-31, hsa-mir-1293, hsa-mir-328, hsa-mir-130b, hsa-mir-146a, hsa-mir-1915, hsa-mir-539, hsa-mir-148a, hsa-mir-659, hsa-mir-1181, hsa-let-7a-3, hsa-mir-941-3, hsa-mir-28, hsa-mir-1302-6, hsa-mir-544b, hsa-mir-125b-1, hsa-mir-16-2, hsa-mir-1234, hsa-mir-214,
hsa-mir-30a, hsa-mir-302a, hsa-mir-331, hsa-mir-517a, hsa-mir-151b, hsa-mir-378f, hsa-mir-337, hsa-mir-575, hsa-mir-508, hsa-mir-125a, hsa-mir-517c, hsa-let-7f-1, hsa-mir-184, hsa-mir-519a-2, hsa-mir-92a-2, hsa-mir-525, hsa-mir-564, hsa-mir-571, hsa-mir-101-2, hsa-mir-522, hsa-mir-146b, hsa-mir-135a-2, hsa-mir-663b, hsa-mir-516a-1, hsa-mir-361,
hsa-mir-190a, hsa-mir-603, hsa-mir-363, hsa-mir-548d-1, hsa-mir-302b, hsa-mir-499b, hsa-mir-1258, hsa-mir-188, hsa-mir-20b, hsa-mir-335, hsa-mir-203a, hsa-mir-577, hsa-mir-342, hsa-mir-506, hsa-mir-409, hsa-mir-204, hsa-mir-548c, hsa-mir-1275, hsa-mir-134, hsa-mir-1302-2, hsa-mir-520f, hsa-mir-431, hsa-mir-193b, hsa-mir-133b, hsa-mir-382,
hsa-mir-521-1, hsa-mir-633, hsa-mir-614, hsa-mir-624, hsa-mir-513a-2, hsa-mir-197, hsa-mir-873, hsa-mir-193a, hsa-mir-509-1, hsa-mir-497, hsa-mir-378e, hsa-mir-1227, hsa-mir-640, hsa-mir-509-2, hsa-mir-646, hsa-mir-552, hsa-mir-758, hsa-mir-516a-2, hsa-mir-1224, hsa-mir-129-2, hsa-mir-1247, hsa-mir-592, hsa-mir-376c, hsa-mir-1285-1, hsa-mir-574,
hsa-mir-29b-1, hsa-mir-769, hsa-mir-448, hsa-mir-3163, hsa-mir-1302-4, hsa-mir-526a-2, hsa-mir-3151, hsa-mir-1266, hsa-mir-630, hsa-mir-106b, hsa-mir-1302-7, hsa-mir-125b-2, hsa-mir-154, hsa-mir-369, hsa-let-7f-2, hsa-mir-519b, hsa-mir-664a, hsa-mir-521-2, hsa-mir-145, hsa-mir-500b, hsa-mir-326, hsa-mir-151a, hsa-mir-223, hsa-mir-153-2, hsa-mir-520c,
hsa-mir-1228, hsa-mir-451b, hsa-mir-483, hsa-mir-548a-3, hsa-mir-373, hsa-mir-1246, hsa-mir-384, hsa-mir-519e, hsa-mir-98, hsa-mir-2355, hsa-mir-148b, hsa-mir-708, hsa-mir-766, hsa-mir-449a, hsa-mir-601, hsa-mir-24-2, hsa-mir-638, hsa-mir-511, hsa-mir-595, hsa-mir-933, hsa-mir-650, hsa-mir-527, hsa-mir-885, hsa-mir-217, hsa-mir-1302-5,
hsa-mir-205, hsa-mir-2861, hsa-mir-365a, hsa-mir-27b, hsa-mir-126, hsa-mir-1249, hsa-mir-455, hsa-mir-34c, hsa-mir-302c, hsa-mir-298, hsa-mir-19b-1, hsa-mir-636, hsa-mir-637, hsa-mir-374a, hsa-mir-548a-1, hsa-mir-141, hsa-mir-922, hsa-mir-1285-2, hsa-mir-105-2, hsa-mir-489, hsa-mir-1183, hsa-mir-487a, hsa-mir-491, hsa-mir-602, hsa-mir-410,
hsa-mir-941-4, hsa-mir-514a-1, hsa-mir-617, hsa-mir-199a-1, hsa-mir-100, hsa-mir-325, hsa-mir-1245a, hsa-mir-1297, hsa-mir-196b, hsa-mir-520g, hsa-mir-21, hsa-mir-488, hsa-mir-135a-1, hsa-mir-149, hsa-mir-20a, hsa-mir-27a, hsa-mir-507, hsa-mir-378h, hsa-mir-15b, hsa-mir-675, hsa-mir-23b, hsa-mir-181a-2, hsa-mir-433, hsa-mir-504, hsa-mir-1231,
hsa-mir-218-2, hsa-mir-429, hsa-mir-542, hsa-mir-711, hsa-mir-101-1, hsa-mir-1296, hsa-mir-301b, hsa-mir-17, hsa-mir-92a-1, hsa-mir-33a, hsa-mir-1207, hsa-mir-202, hsa-mir-509-3, hsa-mir-523, hsa-mir-329-1, hsa-mir-422a, hsa-mir-744, hsa-mir-320b-1, hsa-mir-518f, hsa-mir-1290, hsa-mir-1-1, hsa-mir-941-1, hsa-mir-628, hsa-mir-103a-1, hsa-let-7c,
hsa-mir-1256, hsa-mir-548a-2, hsa-mir-378d-2, hsa-mir-200c, hsa-mir-181d, hsa-mir-124-3, hsa-mir-95, hsa-mir-569, hsa-mir-411, hsa-mir-520h, hsa-mir-105-1, hsa-mir-7-2, hsa-mir-1302-8, hsa-mir-212, hsa-mir-520a, hsa-mir-93, hsa-mir-516b-2, hsa-mir-301a, hsa-mir-1233-2, hsa-mir-191, hsa-mir-18a, hsa-mir-136, hsa-mir-106a, hsa-mir-30c-2, hsa-mir-567,
hsa-mir-29c, hsa-mir-324, hsa-let-7a-2, hsa-mir-30e, hsa-mir-103b-2, hsa-mir-208a, hsa-mir-144, hsa-mir-29a, hsa-mir-518c, hsa-mir-9-2, hsa-mir-186, hsa-mir-339, hsa-mir-302e, hsa-mir-185, hsa-mir-450a-1, hsa-mir-551a, hsa-mir-9-3, hsa-mir-194-1, hsa-mir-657, hsa-mir-1229, hsa-mir-18b, hsa-mir-593, hsa-mir-501, hsa-mir-500a, hsa-let-7e,
hsa-mir-492, hsa-mir-548b, hsa-mir-1260a, hsa-mir-513c, hsa-mir-550a-3, hsa-mir-320b-2, hsa-mir-1827, hsa-mir-32, hsa-mir-127, hsa-mir-612, hsa-mir-372, hsa-mir-99a, hsa-mir-572, hsa-mir-129-1, hsa-mir-181a-1, hsa-mir-379, hsa-mir-10a, hsa-mir-300, hsa-mir-505, hsa-mir-194-2, hsa-mir-596, hsa-mir-320c-1, hsa-mir-320d-1, hsa-mir-190b, hsa-mir-561,
hsa-mir-26a-1, hsa-mir-24-1, hsa-mir-660, hsa-mir-362, hsa-mir-550b-2, hsa-mir-642a, hsa-mir-3196, hsa-mir-598, hsa-mir-668, hsa-mir-661, hsa-mir-520e, hsa-mir-181c, hsa-mir-652, hsa-mir-520d, hsa-mir-874, hsa-mir-19b-2, hsa-mir-124-1, hsa-mir-621, hsa-mir-128-2, hsa-mir-103a-2, hsa-mir-4306, hsa-mir-365b, hsa-mir-513b, hsa-mir-367, hsa-mir-515-2,
hsa-mir-647, hsa-mir-147b, hsa-mir-216b, hsa-mir-216a, hsa-mir-449c, hsa-mir-320a, hsa-mir-192, hsa-mir-938, hsa-mir-122, hsa-mir-610, hsa-mir-345, hsa-mir-514a-2, hsa-mir-658, hsa-mir-320c-2, hsa-mir-454, hsa-mir-138-2, hsa-mir-1271, hsa-mir-198, hsa-mir-498, hsa-mir-512-1, hsa-mir-486-1, hsa-mir-518b, hsa-mir-425, hsa-mir-452, hsa-mir-1299,
hsa-mir-550a-2, hsa-mir-370, hsa-mir-199b, hsa-mir-605, hsa-mir-211, hsa-mir-1236, hsa-mir-503, hsa-mir-495, hsa-mir-1245b, hsa-mir-7-1, hsa-let-7d, hsa-mir-493, hsa-mir-663a, hsa-mir-519c, hsa-mir-378g, hsa-mir-155, hsa-let-7b, hsa-mir-600, hsa-mir-424, hsa-mir-34b, hsa-mir-378c, hsa-let-7g, hsa-mir-378d-1, hsa-mir-375, hsa-mir-323b,
hsa-mir-7-3, hsa-mir-378b, hsa-mir-153-1, hsa-mir-515-1, hsa-mir-221, hsa-mir-3148, hsa-mir-140, hsa-mir-320e, hsa-mir-381, hsa-mir-642b, hsa-mir-3186, hsa-mir-1179, hsa-mir-208b, hsa-mir-4257, hsa-mir-1972-1, hsa-mir-654, hsa-mir-195, hsa-mir-629, hsa-mir-150, hsa-mir-139, hsa-mir-346, hsa-mir-10b, hsa-mir-302f, hsa-mir-557, hsa-mir-200a

microRNA set: Keratoconus
